microRNA set: morphogen activity
Species: Homo sapiens
Database: miEAA, miRPathDB GO Molecular function mature

microRNAs (1):
hsa-miR-4313
